Organism: Mus musculus
Source: ChIP-Atlas target genes
Method: ChIP-seq peaks within 1 kb of the transcription start site, averaged over public experiments; at most 1,000 genes are listed

Genes ranked by mean peak score (1000):
Utp3, Hjurp, A730008H23Rik, Uspl1, Cltc, Get1, Rps29, Wdr70, Mfsd8, Sspn, Ube2j2, Ddost, Mterf1a, Abhd18, Birc6, Mterf1b, Nme1, Rpl37, Nsfl1c, Tox4, Rab2b, Bzw1, Zcwpw2, Azi2, Pemt,
Ep400, Smim8, Prkcsh, Odad3, Adnp, Atg10, Rplp0, Ndufb5, Mrpl47, Ddx18, Eif1ad, Banf1, Trim41, Tnrc6a, Mrpl44, Zfp959, Zfp866, Rab12, Asmt, Tram1, Zfp119a, Ccdc107, Zfp869, Mef2a, C1qbp,
Mrps28, Cep120, Ago1, Ssbp1, Tyw5, Maip1, Slc39a13, Mlec, Chordc1, Nup54, Zfp433, Gm32687, Med4, Wdr36, Pih1d2, Nkapd1, Rsad1, Nfyc, Nop14, Kmt2d, Grk4, Smim12, Napepld, Cstf2t, Zfp868,
Slc33a1, Rpl27, Mtmr10, Dcaf10, Rpl3, H3f3b, Dennd6b, Srd5a3, Psmd3, Eif2s1, Atp6v1d, Ccnl1, Srsf7, Gm13285, Nudcd3, Taf9, Rad17, Ak6, Chd8, Arl8b, Rbm25, Rdh14, Rbm39, Sirt6, Ankrd24,
Nfat5, Gm13290, Gm13289, Gm13288, Tyw3, Srek1ip1, Cwc27, Cryz, Tpgs1, Tcf3, Rab11b, Kdm3a, Spty2d1, Rpl21, Srrm2, Rbl2, H3c15, H3c14, H2ac19, H2ac18, Wdfy2, Ppm1l, Alg14, Snrpd3, Setd5,
Gucd1, Nudt15, Atad2, Cdk5rap2, Zranb2, Tmem242, D030056L22Rik, Arih1, Rps14, Mtf2, Hps5, Gtf2h1, Zfp619, Ddx20, Wwox, Selenof, Hs2st1, Drc8, Dph6, Calm3, Zbtb40, Fus, Ttc5, Rps7, Gnb2,
Zbtb21, Vps18, Srp19, Pole4, Nudt5, Cdc123, Ndufs1, Hexim2, Eef1b2, Zfp963, Dars2, Urgcp, Trmo, Trip12, Fbxo36, Ints1, Stat3, Vti1b, Uqcrh, Lrrc41, Zfat, Hint3, Vps29, Tmem222, Rad9b,
Ist1, Topors, Tzmp1, Pcna, Mrpl30, Mitd1, Stag1, Sppl2a, Nob1, Lrpprc, Mcl1, Zbtb45, Tmem65, Nol11, H4c3, Ccny, Vta1, Ube2f, Fbxw7, Cd47, Polr3b, Nabp1, Mettl25, Kdm3b, Hsp90aa1,
Ccdc59, Asb6, Zfp335, Ppat, Paics, Ube2i, Mapk14, Fam149b, Ecd, Crebl2, Crbn, Pradc1, Cct7, Xpnpep3, St13, Slc35b1, Setd4, Ppip5k2, Med6, Gin1, Aars2, Diaph1, Dhodh, Armh3, Rps5,
Nol7, Ccni, 2010109A12Rik, Dtwd2, Stam, Psph, Cct6a, Sp1, Gorasp2, Fcho2, Kifc5b, Dus1l, Ccdc126, Smim13, Kctd5, Gtf3c2, Bms1, Zfp398, Taco1, Pnisr, Opa1, Fam227b, Dtwd1, Rnf7, Nus1,
Faf1, Stxbp3, Dcp1a, Tsc1, Mis18bp1, Cpsf1, Tarbp2, Pigc, 4930558K02Rik, Dpy19l4, Setd1a, Cnpy3, Sgo1, Rsph3a, Prdx1, Srp54c, Srp54b, Wdr75, Tnfaip3, Ppp6c, Polr3e, Nfxl1, Itgb3bp, Efcab7, AW549877,
Raf1, Prr3, Gnl1, Atp5mj, Tbck, Snrpe, Polr2a, Ints4, Pierce2, Ccpg1, Aimp1, Zfp768, Supv3l1, Srcap, Ncstn, Copa, Ccdc124, U2surp, Tfpt, Prpf31, Emsy, Eef1a1, Cox7c, Ccng2, Baz1b,
Ywhaq, Rgl2, Prpf40a, Ndrg3, Ccna2, Arl6ip6, Zfp119b, Slc35e2, Rrm1, Ptp4a1, Crem, Aurkaip1, Rps3a1, Pcif1, Galk2, Cops2, Zmym6, Trrap, Nuf2, Kansl3, Zbtb35, Rps23, Ints7, Dtl, Adprs,
Setd3, Cops3, Coa6, Ccnk, Ctbp2, Txnl4b, Ino80, Dhx38, Ttc14, Psme3, Ap5s1, Wars2, Ppp2r1a, Nup153, Kmt2e, Ifrd1, Zfp668, Zfp646, Zdhhc6, Vti1a, Rwdd1, Ppia, Man2b2, Kifc1, Kansl2,
Eif4e2, Chmp3, Rprd2, Erc1, Ddx46, Septin7, Man2c1, Kctd9, Hacd2, Eif3e, Cdca2, Zc3h6, Sugt1, Rps20, Rfesd, Pip4k2b, Haus4, Usp1, Actr3, Sec13, Cenpu, Ufsp2, Ufl1, Rnpc3, Cfap96,
Mlf2, Zc3h18, Dnai4, Mier1, Tatdn3, Saysd1, Nsl1, Kmt2a, Slc5a6, Htra2, Gins4, Commd1, Atraid, Zzz3, Trmt10a, Tomt, Slbp, Rap2a, Ndufb1, Mttp, Lamtor1, Cpsf2, Ube2b, Oga, H2ax,
Sf3b2, Myl12a, Ccar1, Tpr, Spink10, Ppp2r5b, Odr4, Mrpl20, Fbxo38, Sugct, Mplkip, Cmc2, Cenpn, Stx16, Sfpq, Ndufs2, Erlin2, Mzf1, Gpatch8, Fchsd2, Esco1, Tdrd3, Rexo4, Lsm6, Drg2,
Top3b, Pts, Mphosph9, Cyp51, Mtrfr, Rnps1, Prkacb, Epc1, E4f1, Rpn2, Mroh8, Sh3gl1, Rpl9, Lias, Gtf3c4, Ddx31, Yme1l1, Usp5, Smg5, Polr2j, Mastl, Cdca3, Ppp4c, Pcnt, Cox20,
Chkb, Cherp, Ap1g1, Rpl5, Med18, Pot1a, Luc7l, Hadhb, Hadha, Cgrrf1, Ap4e1, Zfp511, Tubgcp2, Snrpb, Ppp1r15b, Pomt2, Gstz1, Stard7, Bcl7b, Rps27a, Ptcd2, Nol8, Mrps27, H4c17, Clhc1,
Cenpp, Vapa, Ercc5, Shoc2, Ptrhd1, Ppil4, Klhl24, Dhx8, Cenpo, Bbip1, Zfp407, Ubac2, Smg7, Selenot, Sec31a, Rnf14, Nomo1, Mapk1ip1l, Frg2f1, Foxj3, Ift38, Caprin1, 1700037C18Rik, Cuedc2, Utp18,
Trip11, Smarcal1, Sfxn5, Nelfa, Mbtd1, Esyt2, Dpp8, Dnajb9, Wbp4, Pafah2, N4bp2l2, Leprot, Ints10, Hacl1, Elf1, Btg1, Btd, Ufc1, Sem1, Ranbp2, A430005L14Rik, Trappc2b, Septin2, Rmi1, L3hypdh,
Jkamp, Hnrnpk, Hdlbp, Gtf2a1, Arl2, Vdac2, Gabpb2, Derl1, Bod1l, Zfp882, Rps8, Nufip2, Cipc, Armc5, Zfp696, Zc3h11a, Zbed6, Rpl13, Plk1, Lnpep, Asah1, Unc50, Rsrc2, Prr14l, Kntc1,
H2bc12, H2ac12, Coa5, Rpl34-ps1, Rpl34, Mtg1, Spg11, Fbxo30, Rnaseh2b, Hsp90ab1, Chchd5, Ube2q1, Polr1f, Gm13287, Emc7, Srxn1, Snx1, Sh3bgrl2, Clasp1, Actl6a, Zfp943, Zfp942, Zfp644, Snx11, Ric8b,
Mrpl34, Lyrm1, Kif2c, Dcun1d3, Cxxc1, Crppa, Ciao3, Abhd8, Psmc6, Hnrnpa2b1, Fbxo22, Crocc, Cbx3, Ttc4, Pomp, Pcbp2, Gne, Nvl, Mettl4, Cnot10, Top1, Kat7, Ints12, Gstcd, Tmem101,
Sars2, Qrich1, Nbn, Mrps12, Maco1, Kdm5a, Ints14, H4c11, Cnot6, Sp3, Rnf44, Pan2, Ndufs7, Ndc80, Ythdf3, Timm22, Mrpl21, Ighmbp2, Cdiptos, Cdipt, 2410002F23Rik, Pigz, Gbe1, Dhx16, Ddx24,
Capn10, Arhgap12, Zfp560, Ypel5, Rab22a, Ppp4r3b, Nrde2, Ngdn, Mrps16, H2bc21, H2ac21, H2ac20, Bambi, Tbc1d14, Narf, Gspt1, Exoc3, Cdk5, Asb7, Ap1m1, Zfp438, Smc2, H4c14, Tcea1, Rpl26,
Hemk2, Kpnb1, Gm33989, Fam53c, Dnajb1, Cdc42, Sugp2, Plaa, Pdss1, Armc6, Api5, Ptpn2, Hagh, Gpr137, Fbxw11, Fahd1, Bad, Amacr, Usp3, Rps17, Gtf2h3, Eif2b1, Cog2, Borcs7, Ube2d3,
Tmem39a, Wtap, Ttc32, Thumpd3, Rps3, Gtf2b, Chfr, Ahctf1, Snapin, Sec61a1, Ralbp1, Prepl, Nat10, Ddx42, Ccdc47, Camkmt, Adsl, Zhx1, Tor1aip2, Tor1aip1, Tigd5, Skap2, Msh3, Itfg2, Endov,
Eef1d, Dhfr, Srek1, Snrnp70, Sh3glb1, Sdhaf3, Zcchc7, Tbpl1, Msl2, Gabpb1, Flcn, Errfi1, Ercc4, Dnaja1, Uvrag, Rrp15, Phrf1, Nceh1, Hdac2, H4f16, Atf4, Sec61b, Mideas, Klhl9, Immt,
Dync1i2, Cox5a, Cbll1, Atl3, Alg2, Srsf1, Snrpd1, Aasdh, Utp25, Usp48, Tcte3, Rps19, Rpl29, Rnf214, Prkag1, Pcsk7, Dynlt2a2, Ermardl1, Dynlt2a3, Zfp606, Wdr53, Nck1, Katnal1, Fbxo45, Ddx10,
Cse1l, Aaas, Rps12, Hlcs, Wdr27, Ubxn4, Thg1l, Rps21, Lcorl, Coq9, Ciapin1, 1600012H06Rik, Mga, Map3k7, Fyco1, Fancc, Yju2, Ttc7, Trpm7, Tesk1, Nfe2l2, Golim4, Fdxacb1, Cfap68, Ufm1,
Tinf2, Tbc1d7, P4ha1, Fmc1, Zfp386, Ybey, Srr, Smg6, Polr3a, Mcm3ap, Mat2a, Dync2i2, Tmem68, Tmem185b, Tgs1, Ppp3ca, Mcm7, Lta4h, Gm13275, Ap4m1, Zfp672, Usp42, Uchl5, Tra2b, Sh3bp5l,
Ro60, Rab11a, Ppil3, Ogfod2, Nif3l1, Letm2, Gm38396, Fam90a1b, Fam168a, Bloc1s1, Apoo, Tfg, Rbm48, Pou2f1, Pold3, Picalm, Phf14, Pex1, Oxnad1, Coxfa4, Kptn, Dph3, Colgalt1, Atp2b1, Zkscan17,
Kin, Isy1, Atp5f1c, Zfp944, Zfp758, Tpp2, Cdc50a, Rpf1, Ptdss1, Pole3, Pgghg, Pcm1, Mterf3, Mrpl17, Eprs1, Edrf1, 4933430I17Rik, Zbtb8os, Snx12, Rpl30, Rbbp4, Rab5if, Ndel1, Ap3s2, Abhd16a,
Wdr5, Timm21, Slc25a3, Sfswap, Senp1, Rpf2, Psmc4, Pfkm, Fbxo15, Uhrf2, Ube2n, Rabif, Papss1, Zfp846, Zfp143, Sertad2, Psmg1, Pigu, Nfx1, Ndufv1, Med7, G3bp2, Fnip2, Fkbp3, Eef1e1,
Dohh, Dhx36, Ccdc91, Acp2, Zfp446, Sod1, Rab8a, Nfkbia, Mpdu1, D2hgdh, Cluh, Atg12, Ap3s1, Smim7, Rnls, Pigo, Nbeal1, Mtmr6, Kif13a, Eif4e, Ate1, Wsb1, Slc35b2, Leng8, Lancl2,
Klhdc4, Eif1, Dcaf12, Acbd5, Ublcp1, Pop7, Pigg, Klf14, Gpr155, Eed, Apba1, Usp16, Rpl35a, Nucleolin, Mrpl11, Mon1b, Lgals8, Kansl1, Iqcg, Hibch, Golga7, Galnt10, Ddx17, Anapc4, AU041133,
Rhog, Paxip1, Pak1ip1, Naca, Cdk5rap3, Atxn2l, Zdhhc5, Ttc3, Srp54a, Rpn1, Rab33b, Pigp, Mtbp, Mrpl13, Mmadhc, Med17, Hnrnph1, Hnrnpc, Dtd1, Zfp317, Strn3, Rps26, Rhbdd3, Mrpl9, Mob3a,
Mapkbp1, Izumo4, Ewsr1, Edem3, Ap4s1, Psmd6, Pnrc1, Kif1b, Efcab14, Cul2, Commd10, Canx, Zfp788, Polg, Pdss2, Nifk, Lrrc61, Herpud2, H3c6, Gatad2a, Top2b, Timm9, Prrc2c, Mrpl1, Gpx1,
Ggps1, Fth1, Exosc3, Cycs, Brpf1, Arid4b, Add3, 2700049A03Rik, Upf2, Tial1, Thrap3, Slc25a32, Rbx1, Psmd12, Hps3, Gxylt1, G3bp1, Dcaf13, Atxn7l3b, Arl4a, Vps13b, Tssk6, Snx17, Smarca4, Serinc1

Factor: Ogdh (oxoglutarate (alpha-ketoglutarate) dehydrogenase (lipoamide))
